Disease: hypotrichosis 4
Species: Mus musculus
Database: Rat Genome Database disease ontology annotations
Description: A hypotrichosis that has material basis in a autosomal dominant mutation of HR on chromosome 8p21.3.
Identifier: DOID:0110701
Synonyms: HYPT4; Marie Unna congenital hypotrichosis; Marie Unna hereditary hypotrichosis; Marie Unna hereditary hypotrichosis 1; Marie Unna type hypotrichosis; Marie Unna type hypotrichosis 1
Parent terms: is a autosomal dominant disease; is a hypotrichosis
Evidence codes: IAGP association of genotype and phenotype; ISO sequence orthology

Genes annotated directly (1):
- Hr (Hr, lysine demethylase and nuclear receptor corepressor): IAGP from MouseDO; ISO from CTD PMID:19122663
